Transcription factor: BRD4 (bromodomain containing 4)
Species: Homo sapiens
Database: TransmiR v3, ChIP-seq

Level 1: binding at a predicted promoter (462):
hsa-mir-3151 hsa-mir-6718 hsa-mir-4477b hsa-mir-4491 hsa-mir-320b-1 hsa-mir-12122 hsa-mir-12113 hsa-mir-10396a hsa-mir-651 hsa-mir-10395 hsa-mir-3934 hsa-mir-5698 hsa-mir-6883 hsa-mir-211 hsa-mir-1302-7 hsa-mir-4444-2 hsa-mir-455 hsa-mir-1244-3 hsa-mir-1302-3 hsa-mir-4530 hsa-mir-6792 hsa-mir-606 hsa-mir-1179 hsa-mir-4298 hsa-mir-3926-2
hsa-mir-3166 hsa-mir-1234 hsa-mir-26a-1 hsa-mir-3913-1 hsa-mir-124-1 hsa-mir-4325 hsa-mir-548o hsa-mir-3145 hsa-mir-4659b hsa-mir-4472-2 hsa-mir-642b hsa-mir-9899 hsa-mir-4505 hsa-mir-4486 hsa-mir-3183 hsa-mir-519e hsa-mir-1470 hsa-mir-661 hsa-mir-219a-1 hsa-mir-6073 hsa-mir-6499 hsa-mir-383 hsa-mir-1302-10 hsa-mir-670 hsa-mir-466
hsa-mir-3199-1 hsa-mir-4316 hsa-mir-4524b hsa-mir-3149 hsa-mir-1263 hsa-mir-5684 hsa-mir-572 hsa-mir-3915 hsa-mir-1302-2 hsa-mir-526b hsa-mir-6083 hsa-mir-8089 hsa-mir-4776-1 hsa-mir-5787 hsa-mir-6724-3 hsa-mir-5011 hsa-mir-4322 hsa-mir-520e hsa-mir-2682 hsa-mir-4752 hsa-mir-4464 hsa-mir-4710 hsa-mir-10393 hsa-mir-3186 hsa-mir-1265
hsa-mir-5002 hsa-mir-3648-1 hsa-mir-653 hsa-mir-602 hsa-mir-197 hsa-mir-3180-2 hsa-mir-3179-2 hsa-mir-122b hsa-mir-4708 hsa-mir-3168 hsa-mir-3648-2 hsa-mir-4426 hsa-mir-1208 hsa-mir-378h hsa-mir-12121 hsa-mir-2392 hsa-mir-3659 hsa-mir-5700 hsa-mir-6724-1 hsa-mir-548a-2 hsa-mir-145 hsa-mir-1184-1 hsa-mir-759 hsa-mir-568 hsa-mir-4253
hsa-mir-421 hsa-mir-596 hsa-mir-4696 hsa-mir-3155b hsa-mir-3913-2 hsa-mir-802 hsa-mir-944 hsa-mir-3675 hsa-mir-4740 hsa-mir-3661 hsa-mir-4645 hsa-mir-449c hsa-mir-7849 hsa-mir-4478 hsa-mir-12125 hsa-mir-3663 hsa-mir-335 hsa-mir-144 hsa-mir-3672 hsa-mir-374b hsa-mir-137 hsa-mir-642a hsa-mir-6529 hsa-mir-4686 hsa-mir-3085
hsa-mir-129-2 hsa-mir-4732 hsa-mir-4772 hsa-mir-3907 hsa-mir-6724-2 hsa-mir-12136 hsa-mir-548ay hsa-mir-6724-4 hsa-mir-6134 hsa-mir-512-1 hsa-mir-6794 hsa-mir-3650 hsa-mir-1269b hsa-mir-4284 hsa-mir-7850 hsa-mir-449a hsa-mir-3160-2 hsa-mir-4739 hsa-mir-550b-1 hsa-mir-548f-1 hsa-mir-449b hsa-mir-151b hsa-mir-4674 hsa-mir-128-2 hsa-mir-9903
hsa-mir-203b hsa-mir-3928 hsa-mir-4437 hsa-mir-5694 hsa-mir-4767 hsa-mir-7159 hsa-mir-519c hsa-mir-6080 hsa-mir-12124 hsa-mir-12131 hsa-mir-11181 hsa-mir-5693 hsa-mir-146b hsa-mir-718 hsa-mir-4754 hsa-mir-8079 hsa-mir-4425 hsa-mir-4734 hsa-mir-4252 hsa-mir-1827 hsa-mir-7-2 hsa-mir-515-2 hsa-mir-3202-2 hsa-mir-4462 hsa-mir-378i
hsa-mir-935 hsa-mir-587 hsa-mir-4502 hsa-mir-5680 hsa-mir-3187 hsa-mir-548f-5 hsa-mir-181d hsa-mir-9902-2 hsa-mir-5696 hsa-mir-4693 hsa-mir-451a hsa-mir-9986 hsa-mir-3646 hsa-mir-4537 hsa-mir-139 hsa-mir-4539 hsa-mir-3117 hsa-mir-12118 hsa-mir-603 hsa-mir-4790 hsa-mir-10522 hsa-mir-1244-4 hsa-mir-12129 hsa-mir-4267 hsa-mir-4683
hsa-mir-4678 hsa-mir-4757 hsa-mir-7852 hsa-mir-1249 hsa-mir-3124 hsa-mir-124-3 hsa-mir-8078 hsa-mir-10392 hsa-mir-6765 hsa-mir-3622a hsa-mir-3182 hsa-mir-125b-1 hsa-mir-4516 hsa-mir-34a hsa-mir-10398 hsa-mir-1323 hsa-mir-3180-5 hsa-mir-12133 hsa-mir-3180-3 hsa-mir-4716 hsa-mir-548x hsa-mir-8065 hsa-mir-1244-2 hsa-mir-4289 hsa-mir-371b
hsa-mir-548ao hsa-mir-9851 hsa-mir-5197 hsa-mir-6076 hsa-mir-4300 hsa-mir-1225 hsa-mir-1843 hsa-mir-512-2 hsa-mir-212 hsa-mir-3119-2 hsa-mir-4442 hsa-mir-5708 hsa-mir-3975 hsa-mir-7702 hsa-mir-504 hsa-mir-11399 hsa-mir-4304 hsa-mir-7973-2 hsa-mir-9-1 hsa-mir-7973-1 hsa-mir-10400 hsa-mir-6716 hsa-mir-551a hsa-mir-1972-1 hsa-mir-4670
hsa-mir-4487 hsa-mir-184 hsa-mir-498 hsa-mir-12115 hsa-mir-8071-1 hsa-mir-5705 hsa-mir-12126 hsa-mir-4492 hsa-mir-548h-4 hsa-mir-4704 hsa-mir-5703 hsa-mir-4269 hsa-mir-3678 hsa-mir-3945 hsa-mir-9900 hsa-mir-3921 hsa-mir-4279 hsa-mir-8058 hsa-mir-545 hsa-mir-6074 hsa-mir-550b-2 hsa-mir-6880 hsa-mir-548h-5 hsa-mir-4520-2 hsa-mir-548ak
hsa-mir-515-1 hsa-mir-7978 hsa-mir-12114 hsa-mir-3180-4 hsa-mir-5580 hsa-mir-9898 hsa-mir-3649 hsa-mir-489 hsa-mir-4324 hsa-mir-3195 hsa-mir-4531 hsa-mir-5692c-2 hsa-mir-548f-3 hsa-mir-4301 hsa-mir-6090 hsa-mir-4466 hsa-mir-219b hsa-mir-7151 hsa-mir-4282 hsa-mir-4660 hsa-mir-1207 hsa-mir-190b hsa-mir-5704 hsa-mir-6828 hsa-mir-12128
hsa-mir-548h-2 hsa-mir-563 hsa-mir-10526 hsa-mir-6127 hsa-mir-3664 hsa-mir-4278 hsa-mir-4697 hsa-mir-6715b hsa-mir-5195 hsa-mir-4794 hsa-mir-3714 hsa-mir-5087 hsa-mir-5093 hsa-mir-12120 hsa-mir-4538 hsa-mir-10401 hsa-mir-6129 hsa-mir-181c hsa-mir-4329 hsa-mir-7846 hsa-mir-3185 hsa-mir-10523 hsa-mir-1205 hsa-mir-12135 hsa-mir-12117
hsa-mir-649 hsa-mir-4508 hsa-mir-4536-1 hsa-mir-3914-1 hsa-mir-2115 hsa-mir-4692 hsa-mir-10397 hsa-mir-1184-2 hsa-mir-7845 hsa-mir-11401 hsa-mir-1972-2 hsa-mir-4495 hsa-mir-1538 hsa-mir-153-1 hsa-mir-4662b hsa-mir-3925 hsa-mir-6715a hsa-mir-4429 hsa-mir-4310 hsa-mir-1285-2 hsa-mir-9718 hsa-mir-5188 hsa-mir-7112 hsa-mir-650 hsa-mir-3167
hsa-mir-5689 hsa-mir-330 hsa-mir-6770-2 hsa-mir-4323 hsa-mir-10525 hsa-mir-3188 hsa-mir-6722 hsa-mir-4309 hsa-mir-10396b hsa-mir-4801 hsa-mir-374a hsa-mir-12132 hsa-mir-3668 hsa-mir-4294 hsa-mir-10527 hsa-mir-4737 hsa-mir-6510 hsa-mir-4488 hsa-mir-8076 hsa-mir-5571 hsa-mir-5691 hsa-mir-4493 hsa-mir-6859-4 hsa-mir-4746 hsa-mir-6859-2
hsa-mir-3622b hsa-mir-9-2 hsa-mir-6131 hsa-mir-492 hsa-mir-4671 hsa-mir-639 hsa-mir-3529 hsa-mir-4736 hsa-mir-548x-2 hsa-mir-12119 hsa-mir-6089-1 hsa-mir-4712 hsa-mir-3148 hsa-mir-4280 hsa-mir-4497 hsa-mir-9983 hsa-mir-1283-1 hsa-mir-4682 hsa-mir-3918 hsa-mir-5590 hsa-mir-4513 hsa-mir-11400 hsa-mir-138-2 hsa-mir-4507 hsa-mir-5683
hsa-mir-4514 hsa-mir-9902-1 hsa-mir-12130 hsa-mir-3908 hsa-mir-1206 hsa-mir-12116 hsa-mir-4477a hsa-mir-320e hsa-mir-1302-9 hsa-mir-520a hsa-mir-5004 hsa-mir-4251 hsa-mir-12123 hsa-mir-132 hsa-mir-4536-2 hsa-mir-4521 hsa-mir-6511a-2 hsa-mir-3180-1 hsa-mir-3919 hsa-mir-548d-2 hsa-mir-5707 hsa-mir-196b hsa-mir-135a-2 hsa-mir-6863 hsa-mir-3156-3
hsa-mir-6720 hsa-mir-4254 hsa-mir-3150b hsa-mir-124-2 hsa-mir-4636 hsa-mir-6071 hsa-mir-548z hsa-mir-1251 hsa-mir-520f hsa-mir-10394 hsa-mir-4501 hsa-mir-6077 hsa-mir-3665 hsa-mir-7155 hsa-mir-12127 hsa-mir-3927 hsa-mir-4265 hsa-mir-143 hsa-mir-3074 hsa-mir-1260b hsa-mir-4465 hsa-mir-4759 hsa-mir-3660 hsa-mir-328 hsa-mir-5186
hsa-mir-3190 hsa-mir-3159 hsa-mir-3143 hsa-mir-3141 hsa-mir-4256 hsa-mir-1245b hsa-mir-4529 hsa-mir-1184-3 hsa-mir-3158-2 hsa-mir-4276 hsa-mir-10399 hsa-mir-6788

Level 2: binding at a promoter supported by high-throughput data (1062):
hsa-mir-4422, hsa-mir-6776, hsa-mir-4476, hsa-mir-3193, hsa-mir-6770-3, hsa-mir-3943, hsa-mir-3686, hsa-mir-4687, hsa-mir-5047, hsa-mir-16-1, hsa-mir-6816, hsa-mir-181a-1, hsa-mir-6851, hsa-mir-3129, hsa-mir-1258, hsa-mir-4799, hsa-mir-579, hsa-mir-765, hsa-mir-125b-2, hsa-mir-4540, hsa-mir-6793, hsa-mir-3134, hsa-mir-5579, hsa-mir-6731, hsa-mir-548d-1,
hsa-mir-1233-1, hsa-mir-3175, hsa-mir-4432, hsa-mir-452, hsa-mir-626, hsa-mir-301a, hsa-mir-4649, hsa-mir-148a, hsa-mir-6734, hsa-mir-660, hsa-mir-6132, hsa-mir-3666, hsa-mir-6752, hsa-mir-6861, hsa-mir-127, hsa-mir-548u, hsa-mir-6512, hsa-mir-943, hsa-mir-584, hsa-mir-548bb, hsa-mir-1343, hsa-mir-4688, hsa-mir-6511b-1, hsa-mir-4447, hsa-mir-6815,
hsa-mir-454, hsa-mir-4453, hsa-mir-6789, hsa-mir-4427, hsa-mir-7844, hsa-mir-342, hsa-mir-6727, hsa-mir-1226, hsa-mir-3656, hsa-mir-604, hsa-mir-6838, hsa-mir-6750, hsa-mir-941-2, hsa-mir-491, hsa-mir-6833, hsa-mir-4796, hsa-mir-298, hsa-mir-4293, hsa-mir-921, hsa-mir-550a-1, hsa-mir-409, hsa-mir-644a, hsa-let-7a-2, hsa-mir-532, hsa-mir-548y,
hsa-mir-7106, hsa-mir-5687, hsa-mir-6729, hsa-mir-4648, hsa-mir-6817, hsa-mir-6739, hsa-mir-376c, hsa-mir-4713, hsa-mir-3960, hsa-mir-548h-1, hsa-mir-4470, hsa-mir-196a-1, hsa-mir-6818, hsa-mir-4500, hsa-mir-6717, hsa-mir-4999, hsa-mir-222, hsa-mir-3064, hsa-mir-191, hsa-mir-8075, hsa-mir-589, hsa-mir-4695, hsa-mir-320a, hsa-mir-8082, hsa-mir-637,
hsa-mir-4698, hsa-mir-6780a, hsa-mir-4480, hsa-mir-3936, hsa-mir-337, hsa-mir-365a, hsa-mir-656, hsa-mir-3153, hsa-mir-129-1, hsa-mir-1231, hsa-mir-6778, hsa-mir-3196, hsa-mir-4469, hsa-mir-3161, hsa-mir-3177, hsa-mir-369, hsa-mir-6884, hsa-mir-1305, hsa-mir-6895, hsa-mir-551b, hsa-mir-663a, hsa-mir-4452, hsa-mir-588, hsa-mir-3116-1, hsa-mir-770,
hsa-mir-4789, hsa-mir-1976, hsa-mir-5706, hsa-mir-3157, hsa-mir-5088, hsa-mir-1185-1, hsa-mir-2467, hsa-mir-575, hsa-mir-4523, hsa-mir-5699, hsa-mir-4449, hsa-mir-146a, hsa-mir-4639, hsa-mir-4804, hsa-mir-6886, hsa-mir-6887, hsa-mir-766, hsa-mir-760, hsa-mir-107, hsa-mir-3184, hsa-mir-6891, hsa-mir-664b, hsa-mir-658, hsa-mir-501, hsa-mir-4642,
hsa-mir-6854, hsa-mir-26a-2, hsa-mir-3680-1, hsa-mir-485, hsa-mir-6760, hsa-mir-6824, hsa-mir-7-1, hsa-mir-8072, hsa-mir-3691, hsa-mir-6736, hsa-mir-4285, hsa-mir-5702, hsa-mir-3146, hsa-mir-431, hsa-mir-548s, hsa-mir-6726, hsa-mir-8085, hsa-mir-4461, hsa-mir-142, hsa-mir-200c, hsa-mir-3614, hsa-mir-4641, hsa-mir-3929, hsa-mir-632, hsa-mir-3181,
hsa-mir-6075, hsa-mir-620, hsa-mir-3189, hsa-mir-6822, hsa-mir-1289-1, hsa-mir-3127, hsa-mir-1238, hsa-mir-1296, hsa-mir-3160-1, hsa-mir-3139, hsa-mir-1307, hsa-mir-1253, hsa-mir-6768, hsa-mir-3194, hsa-mir-3651, hsa-mir-4669, hsa-mir-3922, hsa-mir-6806, hsa-mir-300, hsa-mir-362, hsa-mir-6840, hsa-mir-544b, hsa-mir-4440, hsa-mir-6826, hsa-mir-659,
hsa-mir-3658, hsa-mir-4467, hsa-mir-5697, hsa-mir-6742, hsa-mir-1273a, hsa-mir-616, hsa-mir-3179-4, hsa-mir-16-2, hsa-mir-4518, hsa-mir-1322, hsa-mir-6859-3, hsa-let-7b, hsa-mir-941-4, hsa-mir-1178, hsa-mir-6070, hsa-mir-4451, hsa-mir-296, hsa-mir-6882, hsa-mir-6783, hsa-mir-376b, hsa-mir-6772, hsa-mir-3618, hsa-mir-4722, hsa-mir-1290, hsa-mir-636,
hsa-let-7a-1, hsa-mir-548an, hsa-mir-4654, hsa-mir-1245a, hsa-mir-4439, hsa-mir-4730, hsa-mir-6799, hsa-mir-6081, hsa-mir-6848, hsa-mir-1227, hsa-mir-5003, hsa-mir-4308, hsa-mir-548al, hsa-mir-3152, hsa-mir-4473, hsa-mir-548av, hsa-mir-561, hsa-mir-1243, hsa-mir-4751, hsa-mir-6807, hsa-mir-3652, hsa-mir-6842, hsa-mir-612, hsa-mir-500a, hsa-mir-5192,
hsa-mir-5692b, hsa-mir-3115, hsa-mir-550a-3, hsa-mir-544a, hsa-mir-4714, hsa-mir-562, hsa-mir-378d-2, hsa-mir-711, hsa-mir-609, hsa-mir-4797, hsa-mir-582, hsa-mir-4438, hsa-let-7i, hsa-mir-6820, hsa-mir-3680-2, hsa-mir-30b, hsa-mir-6770-1, hsa-mir-6873, hsa-mir-599, hsa-mir-6809, hsa-mir-4485, hsa-mir-4680, hsa-mir-4766, hsa-mir-6894, hsa-mir-6857,
hsa-mir-205, hsa-mir-1271, hsa-mir-26b, hsa-mir-5189, hsa-mir-326, hsa-mir-607, hsa-mir-8061, hsa-mir-1825, hsa-mir-4774, hsa-mir-25, hsa-mir-6860, hsa-mir-6836, hsa-mir-3607, hsa-mir-3679, hsa-mir-6827, hsa-mir-6746, hsa-mir-4664, hsa-mir-7110, hsa-mir-6849, hsa-mir-1302-11, hsa-mir-339, hsa-mir-493, hsa-mir-7704, hsa-mir-6743, hsa-mir-6511b-2,
hsa-mir-4511, hsa-mir-6844, hsa-mir-2909, hsa-mir-1292, hsa-mir-3137, hsa-mir-6745, hsa-mir-6878, hsa-mir-8055, hsa-mir-1469, hsa-mir-4685, hsa-mir-6513, hsa-mir-7-3, hsa-mir-3132, hsa-mir-30d, hsa-mir-6780b, hsa-mir-106b, hsa-mir-30e, hsa-mir-934, hsa-mir-3136, hsa-mir-488, hsa-mir-577, hsa-mir-1199, hsa-mir-4753, hsa-mir-4779, hsa-mir-1302-5,
hsa-mir-4749, hsa-mir-21, hsa-mir-6813, hsa-mir-6834, hsa-mir-7641-2, hsa-mir-6821, hsa-mir-1539, hsa-mir-590, hsa-mir-4482, hsa-mir-3677, hsa-mir-6855, hsa-mir-500b, hsa-mir-6749, hsa-mir-675, hsa-mir-379, hsa-mir-548c, hsa-mir-28, hsa-mir-941-1, hsa-mir-922, hsa-let-7g, hsa-mir-8064, hsa-mir-4782, hsa-mir-623, hsa-mir-4750, hsa-mir-103a-1,
hsa-mir-30c-1, hsa-mir-1267, hsa-mir-3690-1, hsa-mir-6782, hsa-mir-3917, hsa-mir-4457, hsa-mir-4292, hsa-mir-154, hsa-mir-1193, hsa-mir-5582, hsa-mir-6865, hsa-mir-4773-1, hsa-mir-375, hsa-mir-4786, hsa-mir-5095, hsa-mir-1304, hsa-mir-548k, hsa-mir-6741, hsa-mir-29c, hsa-mir-595, hsa-mir-6879, hsa-mir-149, hsa-mir-4707, hsa-mir-580, hsa-mir-1276,
hsa-mir-548at, hsa-mir-4258, hsa-mir-548ax, hsa-mir-6890, hsa-mir-617, hsa-mir-6506, hsa-mir-3163, hsa-mir-6786, hsa-mir-484, hsa-mir-450a-2, hsa-mir-6503, hsa-mir-7706, hsa-mir-593, hsa-mir-6769a, hsa-mir-193b, hsa-mir-221, hsa-mir-619, hsa-mir-664a, hsa-mir-605, hsa-mir-7848, hsa-mir-29b-2, hsa-mir-10a, hsa-mir-6508, hsa-mir-7853, hsa-mir-4721,
hsa-mir-7161, hsa-mir-3138, hsa-mir-3155a, hsa-mir-4459, hsa-mir-6784, hsa-mir-889, hsa-mir-6885, hsa-mir-6864, hsa-mir-6754, hsa-mir-6084, hsa-mir-3910-2, hsa-mir-708, hsa-mir-6837, hsa-mir-6735, hsa-mir-3978, hsa-mir-5581, hsa-mir-412, hsa-mir-141, hsa-mir-198, hsa-mir-1306, hsa-mir-1303, hsa-mir-3120, hsa-mir-6757, hsa-mir-7108, hsa-mir-6777,
hsa-mir-1204, hsa-mir-615, hsa-mir-5572, hsa-mir-1197, hsa-mir-4448, hsa-mir-1914, hsa-mir-4524a, hsa-mir-2278, hsa-mir-6871, hsa-mir-744, hsa-mir-5690, hsa-mir-190a, hsa-mir-6756, hsa-mir-497, hsa-mir-652, hsa-mir-7855, hsa-mir-378g, hsa-mir-3605, hsa-mir-7113, hsa-mir-4489, hsa-mir-3121, hsa-mir-671, hsa-mir-4706, hsa-mir-1254-1, hsa-mir-4684,
hsa-mir-4434, hsa-mir-6869, hsa-mir-3178, hsa-mir-4775, hsa-mir-433, hsa-mir-4506, hsa-mir-424, hsa-mir-6801, hsa-mir-6875, hsa-mir-3973, hsa-mir-2116, hsa-mir-4644, hsa-mir-6811, hsa-mir-15b, hsa-mir-4733, hsa-mir-3916, hsa-mir-629, hsa-mir-1183, hsa-mir-98, hsa-mir-6719, hsa-mir-5695, hsa-mir-7160, hsa-mir-6795, hsa-mir-6781, hsa-mir-4724,
hsa-mir-3125, hsa-mir-6870, hsa-mir-3662, hsa-mir-6814, hsa-mir-200a, hsa-mir-6846, hsa-mir-92b, hsa-mir-323b, hsa-mir-1287, hsa-mir-3667, hsa-mir-4756, hsa-mir-496, hsa-mir-4781, hsa-mir-6862-1, hsa-mir-548am, hsa-mir-1252, hsa-mir-6819, hsa-mir-6125, hsa-mir-4534, hsa-mir-1266, hsa-mir-3621, hsa-mir-4326, hsa-mir-101-2, hsa-mir-4748, hsa-mir-128-1,
hsa-mir-301b, hsa-mir-1182, hsa-mir-6762, hsa-mir-578, hsa-mir-1180, hsa-mir-5196, hsa-mir-495, hsa-mir-4726, hsa-mir-377, hsa-mir-4257, hsa-mir-7854, hsa-mir-6866, hsa-mir-4723, hsa-mir-548b, hsa-mir-187, hsa-mir-5000, hsa-mir-19a, hsa-mir-4522, hsa-mir-6738, hsa-mir-1281, hsa-mir-3128, hsa-mir-4435-2, hsa-mir-638, hsa-let-7f-1, hsa-mir-548p,
hsa-mir-193a, hsa-mir-4635, hsa-mir-192, hsa-mir-429, hsa-mir-5194, hsa-mir-941-5, hsa-mir-4673, hsa-mir-9-3, hsa-mir-4765, hsa-mir-6748, hsa-mir-7114, hsa-mir-4738, hsa-mir-4296, hsa-mir-130a, hsa-mir-4777, hsa-mir-548aw, hsa-mir-218-1, hsa-mir-148b, hsa-mir-203a, hsa-mir-758, hsa-mir-3620, hsa-mir-8063, hsa-mir-3164, hsa-mir-340, hsa-mir-4762,
hsa-mir-6515, hsa-mir-627, hsa-mir-583, hsa-mir-6823, hsa-mir-8086, hsa-mir-381, hsa-mir-6839, hsa-mir-3122, hsa-mir-450a-1, hsa-mir-361, hsa-mir-646, hsa-mir-5090, hsa-mir-3655, hsa-mir-6832, hsa-mir-1200, hsa-mir-1908, hsa-mir-4803, hsa-mir-3692, hsa-mir-24-1, hsa-mir-182, hsa-mir-7111, hsa-mir-6859-1, hsa-mir-3684, hsa-mir-1270, hsa-mir-22,
hsa-mir-597, hsa-mir-1294, hsa-mir-548a-3, hsa-mir-4651, hsa-mir-4634, hsa-mir-3935, hsa-mir-6753, hsa-mir-6847, hsa-mir-548ar, hsa-mir-5008, hsa-mir-4640, hsa-mir-4728, hsa-mir-4633, hsa-mir-877, hsa-mir-4742, hsa-mir-410, hsa-mir-6767, hsa-mir-1286, hsa-mir-3671, hsa-mir-4533, hsa-mir-499a, hsa-mir-3202-1, hsa-mir-586, hsa-mir-3611, hsa-mir-3174,
hsa-mir-4709, hsa-mir-5187, hsa-mir-1233-2, hsa-mir-6500, hsa-mir-1915, hsa-mir-503, hsa-mir-33a, hsa-mir-548o-2, hsa-mir-6511a-1, hsa-mir-150, hsa-mir-6751, hsa-mir-3130-2, hsa-mir-4743, hsa-mir-4512, hsa-mir-761, hsa-mir-3165, hsa-mir-487b, hsa-mir-7150, hsa-mir-140, hsa-mir-5094, hsa-mir-924, hsa-mir-6850, hsa-mir-548l, hsa-mir-99a, hsa-let-7a-3,
hsa-mir-4499, hsa-mir-103a-2, hsa-mir-4657, hsa-mir-4446, hsa-mir-199b, hsa-mir-186, hsa-mir-6769b, hsa-mir-566, hsa-mir-6825, hsa-mir-5583-2, hsa-mir-3199-2, hsa-mir-6516, hsa-mir-3171, hsa-mir-8077, hsa-mir-548h-3, hsa-mir-329-1, hsa-mir-7843, hsa-mir-6775, hsa-mir-4727, hsa-mir-3944, hsa-mir-5089, hsa-mir-6721, hsa-mir-95, hsa-mir-6803, hsa-mir-1284,
hsa-mir-181a-2, hsa-mir-762, hsa-mir-559, hsa-mir-4729, hsa-mir-29b-1, hsa-mir-23a, hsa-mir-6835, hsa-mir-432, hsa-mir-345, hsa-mir-4672, hsa-mir-767, hsa-mir-4771-2, hsa-mir-3654, hsa-mir-4731, hsa-mir-5006, hsa-mir-100, hsa-mir-223, hsa-mir-5001, hsa-mir-4525, hsa-mir-5191, hsa-mir-3616, hsa-mir-6888, hsa-mir-4646, hsa-mir-3200, hsa-mir-1255b-2,
hsa-mir-875, hsa-mir-4735, hsa-mir-27a, hsa-mir-20a, hsa-mir-4424, hsa-mir-487a, hsa-mir-6730, hsa-mir-31, hsa-mir-376a-1, hsa-mir-4638, hsa-mir-1302-4, hsa-mir-6852, hsa-mir-3609, hsa-mir-3179-1, hsa-mir-1277, hsa-mir-1229, hsa-mir-655, hsa-mir-1285-1, hsa-let-7f-2, hsa-mir-4747, hsa-mir-4317, hsa-mir-3610, hsa-mir-4632, hsa-mir-7156, hsa-mir-4307,
hsa-mir-6843, hsa-mir-151a, hsa-mir-635, hsa-mir-3142, hsa-mir-382, hsa-mir-4784, hsa-mir-6790, hsa-mir-6759, hsa-mir-614, hsa-mir-6755, hsa-mir-5586, hsa-let-7d, hsa-mir-3941, hsa-mir-7976, hsa-mir-643, hsa-mir-6889, hsa-mir-4763, hsa-mir-324, hsa-mir-1272, hsa-mir-135b, hsa-mir-6763, hsa-mir-3126, hsa-mir-576, hsa-mir-329-2, hsa-mir-2355,
hsa-mir-320b-2, hsa-mir-18a, hsa-mir-30c-2, hsa-mir-4668, hsa-mir-7703, hsa-mir-539, hsa-mir-938, hsa-mir-625, hsa-mir-1537, hsa-mir-23b, hsa-mir-4458, hsa-mir-29a, hsa-mir-4504, hsa-mir-4444-1, hsa-mir-1910, hsa-mir-7107, hsa-mir-3133, hsa-mir-613, hsa-mir-4647, hsa-mir-2861, hsa-mir-4665, hsa-mir-4745, hsa-mir-4441, hsa-mir-138-1, hsa-mir-640,
hsa-mir-541, hsa-mir-4312, hsa-mir-214, hsa-mir-6501, hsa-mir-548aq, hsa-mir-553, hsa-mir-3926-1, hsa-mir-4520-1, hsa-mir-6785, hsa-mir-4435-1, hsa-mir-939, hsa-mir-6732, hsa-mir-571, hsa-mir-188, hsa-mir-96, hsa-mir-411, hsa-mir-591, hsa-mir-7856, hsa-mir-1250, hsa-mir-556, hsa-mir-4479, hsa-mir-181b-1, hsa-mir-1228, hsa-mir-548ac, hsa-mir-6858,
hsa-mir-1278, hsa-mir-3606, hsa-mir-543, hsa-mir-365b, hsa-mir-3909, hsa-mir-6872, hsa-mir-4700, hsa-mir-4496, hsa-mir-338, hsa-mir-4701, hsa-mir-1273f, hsa-mir-155, hsa-mir-630, hsa-mir-548v, hsa-mir-6504, hsa-mir-647, hsa-mir-542, hsa-mir-27b, hsa-mir-6761, hsa-mir-6856, hsa-mir-4428, hsa-mir-6747, hsa-mir-3613, hsa-mir-6845, hsa-mir-6758,
hsa-mir-4263, hsa-mir-641, hsa-mir-6892, hsa-mir-4720, hsa-mir-5010, hsa-mir-1301, hsa-mir-6079, hsa-mir-7847, hsa-mir-376a-2, hsa-mir-1236, hsa-mir-4517, hsa-mir-494, hsa-mir-6805, hsa-mir-624, hsa-mir-564, hsa-mir-574, hsa-mir-3198-1, hsa-mir-370, hsa-mir-548n, hsa-mir-105-2, hsa-mir-5096, hsa-mir-7851, hsa-mir-6812, hsa-mir-4295, hsa-mir-4690,
hsa-mir-4676, hsa-mir-2110, hsa-mir-6830, hsa-mir-5092, hsa-mir-299, hsa-mir-486-1, hsa-mir-4725, hsa-mir-6514, hsa-mir-3653, hsa-mir-4436b-1, hsa-mir-502, hsa-mir-6733, hsa-mir-216b, hsa-mir-7157, hsa-mir-1291, hsa-mir-601, hsa-mir-4423, hsa-mir-1203, hsa-mir-3914-2, hsa-mir-3135a, hsa-mir-4667, hsa-mir-6728, hsa-mir-1273g, hsa-mir-940, hsa-mir-1273c,
hsa-mir-6787, hsa-mir-581, hsa-mir-6779, hsa-mir-634, hsa-mir-6804, hsa-mir-4306, hsa-mir-4260, hsa-mir-5585, hsa-mir-1248, hsa-mir-548j, hsa-mir-6502, hsa-mir-569, hsa-mir-941-3, hsa-mir-4526, hsa-mir-4503, hsa-mir-5682, hsa-mir-6133, hsa-mir-567, hsa-mir-125a, hsa-mir-378e, hsa-mir-6853, hsa-mir-195, hsa-mir-4793, hsa-mir-4761, hsa-mir-6737,
hsa-mir-5587, hsa-mir-1273d, hsa-mir-380, hsa-mir-6124, hsa-mir-4681, hsa-mir-1255a, hsa-mir-6791, hsa-mir-4744, hsa-mir-4800, hsa-mir-147b, hsa-mir-7705, hsa-mir-505, hsa-mir-4785, hsa-mir-548e, hsa-mir-628, hsa-mir-1913, hsa-mir-6876, hsa-mir-4287, hsa-mir-30a, hsa-mir-4315-2, hsa-mir-548as, hsa-mir-6877, hsa-mir-4755, hsa-mir-33b, hsa-mir-7152,
hsa-mir-3615, hsa-mir-550a-2, hsa-mir-6829, hsa-mir-5688, hsa-mir-4659a, hsa-mir-200b, hsa-mir-4802, hsa-mir-1288, hsa-mir-8066, hsa-mir-183, hsa-mir-6766, hsa-mir-152, hsa-mir-933, hsa-mir-2276, hsa-mir-1909, hsa-mir-937, hsa-mir-3912, hsa-mir-3170, hsa-mir-19b-1, hsa-mir-887, hsa-mir-3140, hsa-mir-134, hsa-mir-101-1, hsa-mir-4760, hsa-mir-6802,
hsa-mir-4663, hsa-mir-5193, hsa-mir-548t, hsa-mir-7974, hsa-mir-4769, hsa-mir-4691, hsa-mir-6867, hsa-mir-4758, hsa-mir-5588, hsa-mir-423, hsa-mir-3942, hsa-mir-24-2, hsa-mir-3198-2, hsa-mir-3192, hsa-mir-600, hsa-mir-199a-2, hsa-mir-3940, hsa-mir-4420, hsa-mir-621, hsa-mir-5190, hsa-mir-558, hsa-mir-6831, hsa-mir-598, hsa-mir-665, hsa-mir-4787,
hsa-mir-554, hsa-mir-548ag-2, hsa-mir-8057, hsa-mir-15a, hsa-mir-105-1, hsa-mir-6862-2, hsa-mir-548au, hsa-mir-6800, hsa-mir-555, hsa-mir-3162, hsa-mir-196a-2, hsa-mir-6740, hsa-mir-2117, hsa-mir-4699, hsa-mir-4515, hsa-mir-3197, hsa-mir-6773, hsa-mir-185, hsa-mir-648, hsa-mir-6505, hsa-mir-6744, hsa-mir-3619, hsa-mir-654, hsa-mir-1282, hsa-mir-3158-1,
hsa-mir-592, hsa-mir-126, hsa-mir-130b, hsa-mir-6764, hsa-mir-323a, hsa-mir-378a, hsa-mir-3173, hsa-mir-4677, hsa-mir-136, hsa-mir-1289-2, hsa-mir-6881, hsa-mir-32, hsa-mir-6796, hsa-mir-4764, hsa-mir-618, hsa-mir-769, hsa-mir-3150a, hsa-mir-6797, hsa-mir-942, hsa-mir-425, hsa-mir-17, hsa-mir-4445, hsa-mir-3657, hsa-mir-3176, hsa-mir-936,
hsa-mir-668, hsa-mir-93, hsa-mir-3191, hsa-mir-6774, hsa-let-7e, hsa-mir-6893, hsa-mir-6798, hsa-mir-6509, hsa-mir-4421, hsa-mir-4741, hsa-mir-4637, hsa-mir-6771, hsa-mir-34c, hsa-mir-3688-2, hsa-mir-4666a, hsa-mir-6868, hsa-mir-2052, hsa-mir-1262, hsa-mir-8073, hsa-mir-4658, hsa-mir-199a-1, hsa-mir-34b, hsa-mir-4474, hsa-mir-3154, hsa-mir-153-2,
hsa-mir-4653, hsa-mir-1244-1, hsa-mir-6874, hsa-mir-3939, hsa-mir-6810, hsa-mir-1293, hsa-mir-99b, hsa-mir-611, hsa-mir-5584, hsa-mir-7109, hsa-mir-1273h, hsa-mir-450b, hsa-mir-1181, hsa-mir-657, hsa-mir-224, hsa-mir-4259, hsa-mir-4498, hsa-mir-5091, hsa-mir-2277, hsa-mir-4315-1, hsa-mir-4519, hsa-mir-5009, hsa-mir-1268b, hsa-mir-548aa-2, hsa-mir-6808,
hsa-mir-1185-2, hsa-mir-4795, hsa-mir-210, hsa-mir-4655, hsa-mir-181b-2, hsa-mir-92a-1, hsa-let-7c, hsa-mir-194-2, hsa-mir-1237, hsa-mir-4320, hsa-mir-378j, hsa-mir-1256
